F8A2
Homo sapiens, miEAA, miRTarBase mature

microRNAs (26):
- hsa-miR-6855-3p
- hsa-miR-4439
- hsa-miR-1234-3p
- hsa-miR-3118
- hsa-miR-3136-5p
- hsa-miR-4513
- hsa-miR-7107-5p
- hsa-miR-1468-3p
- hsa-miR-6507-3p
- hsa-miR-653-3p
- hsa-miR-134-5p
- hsa-miR-224-5p
- hsa-miR-5189-5p
- hsa-miR-548x-5p
- hsa-miR-939-3p
- hsa-miR-6860
- hsa-miR-612
- hsa-miR-548g-5p
- hsa-miR-4449
- hsa-miR-548aw
- hsa-miR-1285-3p
- hsa-miR-3187-5p
- hsa-miR-661
- hsa-miR-548aj-5p
- hsa-miR-548f-5p
- hsa-miR-6857-3p
